PMC4973970-pone.0159609.s003.xlsx-Follow-up association-Unnamed 2
Homo sapiens, Enrichr library Rummagene signatures

Study: PMC4973970
Set type: gene sets mined from supplementary tables of open-access papers
Resource: https://rummagene.com/

Labelled up (56):
ADCY3, AOAH, BABAM2, BORCS5, C1GALT1, CARD11, CARD9, CCDC116, CCDC88B, CD226, CD244, CREM, DNMT3B, DOK3, EXOC3, GNA12, GPR35, HNF4A, IKBKG, IL12B, IL23R, ITIH4, JAK2, KIF21B, LIME1,
LSP1, MAML2, MMEL1, MST1, MST1L, MTMR3, MUC2, NDUFAF1, NFKB1, NXPE4, ORMDL3, OSM, PMPCA, PNKD, PRKCB, RAB15, RFTN2, RUNX3, SLC11A1, SLC22A5, SLC9A3, SPRED2, STAT4, TLR5, TNFAIP3,
TNFRSF18, TNFRSF9, TNPO3, TRAF3IP2, TYK2, WAS
